ZNF488 (zinc finger protein 488)
Homo sapiens, ChEA3 tissue library, all tissues

Content: genes co-expressed with the factor in samples of this tissue

Co-expressed genes (300):
AE000660.4 SOX8 OLIG1 GPRC5B KCNJ10 PLEKHB1 MAG CDK18 DBNDD2 FA2H CTD-3030D20.1 PLP1 MOG TPPP CNP LGI3 MBP TMEM235 ABCA2 HAPLN2 BCAS1 TUBB4A CHADL GPR17 FAM131B
PCDHGC3 CARNS1 MAPK8IP1 MYRF HCN2 THRA KCNJ9 MTSS2 APLP1 SLC5A11 PAQR6 SEPTIN4 SRRM3 GFAP B3GAT1 DAAM2 LMTK1 ERMN ITPK1 PLXNB3 MAP6D1 SLC25A23 NDRG2 NPTXR ADORA1
FAIM2 TMEM151A MTURN PRR18 ZDHHC22 GNAO1 NGEF SLC22A17 CADM4 PLEKHH1 C1QL1 C1orf115 TNR JPH3 SLC6A19 PDZD4 KIF1A XPNPEP2 SLC6A1 SCD5 ASPNAT DPEP1 SOWAHA CPLX2 KLK6
NCDN PTGDS CALHM4 NRXN2 COBL OLIG2 PRKAR1B CDHR2 KIF3C GNA11 PACSIN1 KIF5A CDHR5 SLC17A7 MEP1A GABBR1 SYN2 FBXL16 ENPEP CPO CERS1 MYO1A PHYHIP KCNQ2 SCAMP5
TTYH2 MOBP CLIP3 ADCYAP1R1 DLG4 FGF1 GRIN1 SLC13A2 AQP4 DNM1 GPR37 ADGRB2 ACE2 APBB1 UGT8 SLC10A2 IGSF8 PPP2R2C KCNIP3 ELFN2 FAM163B GALNT13 SLAIN1 BRSK1 SYN1
HAPLN4 SMOC1 VSNL1 CAMK2A PEX5L MAP1A HPCAL4 MOGAT2 DLGAP1 MEP1B CALM3 ACE ATP1A3 ALDOB OPALIN GPR37L1 GUCA2A SLC12A5 CADM3 TMEM144 ARHGEF4 LYNX1 STX1B CREB3L3 TMEM151B
ITM2C NFASC EPB41L1 AK5 AMN DNAJC6 GABRD SNAP25 COL20A1 ATP2B2 SLC23A1 TMIGD1 PCDHGC5 HIP1R SI ZCCHC24 SLC1A2 SNCB NCS1 IL17D CPLX1 ARNT2 C1orf226 SLC5A1 CBR1
SIRT2 PMP2 SRCIN1 SLC8A2 SYP CHRM1 SPTBN4 CERCAM STXBP1 UNC13A PRKCZ PRAP1 SEPTIN8 GUCA2B BCAN MISP ATP1B2 SYNGR1 OLFM2 RP5-1187M17.10 LMTK3 PSD AOC1 SLC7A9 CA11
ADAM11 MAPK8IP2 UNC5A KHK GDI1 RIMS3 CEND1 ATP1A2 GBA3 MVB12B PKP4 BSN PNMA8B CNTNAP4 KCNS1 NDRG4 DHRS11 GAS7 NHERF4 KCNA2 SV2B RTKN CLIP2 FAM168A RAPGEF5
QDPR OLFM1 FBXO2 BTNL3 S100B SYT11 RPH3A KCNH3 APOA4 NYAP1 APOBEC1 TMEM253 CSPG5 CADM2 NAALADL1 SLC6A17 RAP1GAP LRP4 CHN1 ENTPD8 BRSK2 CLRN3 SYT1 RAPGEF4 LHPP
SLC39A5 EFHD1 RUNDC3A PLCB3 GUCY2C NPTX1 FABP2 IDS AGAP1 DIRAS2 ITLN2 CPNE6 SEPTIN5 VXN ITPKA KCNJ4 RASGRF1 HPCA SLC44A1 CASKIN1 CACNG7 NAP1L2 SLC5A12 NLGN2 ADGRL1
PEBP1 GIT1 MAPT RBP2 GDF1 AGAP2 TEF NRGN SORT1 BTNL8 TMOD2 SLC27A4 DNAJB2 SLC15A1 NACC2 CES2 SNPH SLC6A7 HIPK2 RAB6B PDXP OAT TSC22D4 CCK CIT
